Gene list: Ion trans 2
Species: Homo sapiens
Database: Enrichr library Pfam InterPro Domains
Set type: genes whose proteins contain a domain or belong to a family
Resource: ftp://ftp.ebi.ac.uk/pub/databases/interpro/

Genes (22):
KCNK5, KCNT2, KCNK18, KCNK17, KCNN2, KCNK4, KCNT1, KCNN3, KCNK13, KCNK6, KCNK2, KCNK7, KCNK15, KCNK12, KCNN1, KCNN4, KCNK10, KCNK3, KCNK1, KCNK16, KCNK9, IPR013099
